# myopia

Organism: Xenopus laevis
Source: Alliance of Genome Resources disease annotations
Evidence codes: IEA electronic annotation

A refractive error characterized by the inability to see farther objects clearly.

Associated genes (32):
- col1a1.S (collagen, type I, alpha 1 S homeolog): implicated via orthology, IEA based on COL1A1 (Hsa)
- rasgrf1.L (Ras protein specific guanine nucleotide releasing factor 1 L homeolog): implicated via orthology, IEA based on RASGRF1 (Hsa)
- fbn1.L (fibrillin 1 L homeolog): implicated via orthology, IEA based on FBN1 (Hsa)
- lum.S (lumican S homeolog): implicated via orthology, IEA based on LUM (Hsa)
- p4ha2.L (prolyl 4-hydroxylase, alpha polypeptide 2 L homeolog): implicated via orthology, IEA based on P4HA2 (Hsa)
- col1a1.L (collagen, type I, alpha 1 L homeolog): implicated via orthology, IEA based on COL1A1 (Hsa)
- znf644.S (zinc finger protein 644 S homeolog): implicated via orthology, IEA based on ZNF644 (Hsa)
- hgf.S (hepatocyte growth factor S homeolog): implicated via orthology, IEA based on HGF (Hsa)
- arr3.L (arrestin 3, retinal (X-arrestin) L homeolog): implicated via orthology, IEA based on ARR3 (Hsa)
- p4ha2.S (prolyl 4-hydroxylase, alpha polypeptide 2 S homeolog): implicated via orthology, IEA based on P4HA2 (Hsa)
- vdr.L (vitamin D receptor L homeolog): implicated via orthology, IEA based on VDR (Hsa)
- cpsf1.S (cleavage and polyadenylation specific factor 1 S homeolog): implicated via orthology, IEA based on CPSF1 (Hsa)
- sco2.S (synthesis of cytochrome C oxidase 2 S homeolog): implicated via orthology, IEA based on SCO2 (Hsa)
- fbn1.S (fibrillin 1 S homeolog): implicated via orthology, IEA based on FBN1 (Hsa)
- pax6.L (paired box 6 L homeolog): implicated via orthology, IEA based on PAX6 (Hsa)
- lum.L (lumican L homeolog): implicated via orthology, IEA based on LUM (Hsa)
- lrpap1.L (LDL receptor related protein associated protein 1 L homeolog): implicated via orthology, IEA based on LRPAP1 (Hsa)
- col2a1.S (collagen, type II, alpha 1 S homeolog): implicated via orthology, IEA based on COL2A1 (Hsa)
- primpol.L (primase and DNA directed polymerase L homeolog): implicated via orthology, IEA based on PRIMPOL (Hsa)
- igf1.L (insulin like growth factor 1 L homeolog): implicated via orthology, IEA based on IGF1 (Hsa)
- pax6.S (paired box 6 S homeolog): implicated via orthology, IEA based on PAX6 (Hsa)
- slc39a5.L (solute carrier family 39 (zinc transporter), member 5 L homeolog): implicated via orthology, IEA based on SLC39A5 (Hsa)
- col2a1.L (collagen, type II, alpha 1 L homeolog): implicated via orthology, IEA based on COL2A1 (Hsa)
- cpsf1.L (cleavage and polyadenylation specific factor 1 L homeolog): implicated via orthology, IEA based on CPSF1 (Hsa)
- rasgrf1.S (Ras protein specific guanine nucleotide releasing factor 1 S homeolog): implicated via orthology, IEA based on RASGRF1 (Hsa)
- hgf.L (hepatocyte growth factor L homeolog): implicated via orthology, IEA based on HGF (Hsa)
- igf1.S (insulin like growth factor 1 S homeolog): implicated via orthology, IEA based on IGF1 (Hsa)
- vdr.S (vitamin D receptor S homeolog): implicated via orthology, IEA based on VDR (Hsa)
- parl.L (presenilin associated, rhomboid-like L homeolog): implicated via orthology, IEA based on PARL (Hsa)
- lama2.L (laminin subunit alpha 2 L homeolog): implicated via orthology, IEA based on LAMA2 (Hsa)
- znf644.L (zinc finger protein 644 L homeolog): implicated via orthology, IEA based on ZNF644 (Hsa)
- mmp2.S (matrix metallopeptidase 2 S homeolog): implicated via orthology, IEA based on MMP2 (Hsa)

Further genes annotated to more specific terms (33):
cabp4.L, cacna1f.L, gnat1.L, gnat1.S, gnb3.L, gnb3.S, gpr179.L, gpr179.S, grk1.L, grk1.S, gucy2d.L, gucy2d.S, gzf1.L, gzf1.S, lrit3.L, lrit3.S, lrp2.L, nyx.L, nyx.S, pde6b.L, rho.L, rho.S, sag.L, sag.S, slc24a1.L,
slc24a1.S, slitrk6.L, slitrk6.S, trpm1.L, trpm1.S, trpv3.L, trpv3.S, vps13b.L

Identifier: DOID:11830
Synonyms: myopias; near-sightedness; nearsightedness; near vision; short-sightedness
Parent terms: is a refractive error
Child terms with annotated genes: congenital stationary night blindness (27); joint laxity, short stature, and myopia (2); Donnai-Barrow syndrome (1); multiple epiphyseal dysplasia with myopia and deafness (2); Cohen syndrome (1); High Myopia (2)
